MP:0011100 preweaning lethality, complete penetrance
Mus musculus, Enrichr library MGI Mammalian Phenotype 2017

Set type: genes associated with a phenotype

Genes (674):
4933427D14Rik, Aars2, Abca1, Abca12, Dcc, Acbd3, Ace, Ackr3, Actb, Actr6, Acvr1, Acvr1b, Adam23, Adamts3, Adar, Adgrg6, Adm, Adsl, Ahcy, Alg10, Alg2, Anapc4, Ank1, Arf4, Arhgef7,
Arid3a, Arpc3, Ascc2, Asf1a, Ash1l, Atad3a, Atg3, Atl2, Atp11a, Atp1a1, Atp1a3, Atp2a1, Atp2a2, Atp5f1b, Atp5f1e, Atp5mg, Atp5pb, Atp6v0a1, Atp6v0a4, Atp6v1b2, Atp6v1d, Atp7a, Atp8a2, Atxn10, Aurka,
Avp, Axin2, B4galt5, B4gat1, Bag3, Bbs10, Bcl7a, Bclaf1, Bltp1, Bmp10, Bmp7, C1ORF112, Cacna1a, Cacna1c, Cacna1s, Cald1, Carm1, Casq2, Casz1, Cbx2, Cbx4, Ccnb1, Ccno, Ccnq, Cdc20,
Cdc25a, Cdc26, Cdc50a, Cdc7, Cdca5, Cdipt, Cdk5rap3, Cdk8, Cdk9, Cdkn1c, Cds2, Celf4, Cenpe, Cenph, Cenpo, Cep164, Cfl1, Cgn, Chd1, Chd4, Chmp3, Chrna1, Chst11, Chtop, Cinp,
Cirsr, Clcf1, Cldn1, Clspn, Cnbp, Cnn1, Cnnm2, Cnot4, Cntn1, Coa5, Cog3, Col1a2, Commd9, Coq2, Coq4, Coq6, Coq7, Cox15, Cox19, Cox4i1, Cox5b, Cox7c, Cr1l, Crb1, Crb2,
Crb3, Cript, Crispld2, Crybg1, Cs, Csnk1d, Cst3, Ctla2b, Ctnnb1, Ctnnbl1, Ctr9, Cxcl12, Cyfip2, D930028M14Rik, Daam1, Dach1, Dars2, Dbf4, Dbn1, Dcp2, Dcps, Dctn1, Dctn2, Ddc, Ddost,
Ddx1, Ddx3x, Ddx41, Ddx51, Ddx54, Ddx55, Denr, Depdc5, Dhdds, Dhfr, Dhodh, Dhrs3, Dhx30, Diaph3, Dicer1, Dis3, Dll4, Dmap1, Dmxl2, Dnaaf2, Dnajc17, Dnajc8, Dnajc9, Dnm1l, Dnmt1,
Dok7, Dolk, Dot1l, Dpagt1, Dph2, Dpm1, Dpm2, Dpm3, Dpp9, Dppa1, Dpy30, Drd1, Drd5, Dst, Dtl, Dynll1, Dynlrb1, Eaf1, Ecd, Ect2, Edar, Edc4, Edn2, Ednrb, Egfr,
Egln1, Ehbp1l1, Ehmt2, Eif2b3, Eif3h, Eif3m, Eif4g2, Elac2, Elavl1, Elof1, Enpp2, Eomes, Epas1, Epor, Eprs1, Ercc3, Etfdh, Ewsr1, Exoc3l2, Exoc8, Exosc8, Exosc9, Eya4, Ezr, F10,
Fadd, Farsa, Fdft1, Fdx1, Fermt3, Fgf10, Fgf3, Fgf8, Fgf9, Fgfr1, Flii, Flnb, Folr1, Foxj3, Foxo1, Frs2, Fth1, Furin, Fus, Rufy3, Fyn, Fzd2, Fzr1, G3bp2, Gapdh,
Gart, Gbf1, Gbx2, Gdi2, Gfi1b, Gfpt1, Gja1, Gldc, Gle1, Gli2, Glra1, Glrb, Gnao1, Gnaz, Gnpda1, Gosr2, Gpi1, Gps1, Gpx3, Grhl3, Gsk3b, Gtf2a1, Gtf2b, Gtf2e2, Gtf3c5,
Gyg1, Hapln1, Hectd1, Hells, Hikeshi, Hnf4a, Hspa5, Htr2b, Htt, Ift140, Ift88, Ikbkg, Ikzf2, Ilk, Ino80, Inpp5a, Inpp5e, Rif1, Ints12, Ipo11, Irx1, Isca1, Isl1, Itgb1, Ivd,
Jag2, Jmjd6, Jtb, Jup, Kars1, Katnb1, Kcnj10, Kctd15, Kdm1a, Kdm5c, Kdm8, Kif1b, Kif20a, Kif26b, Kif3b, Kif3c, Kif5b, Kifap3, Klf7, Klhdc2, Krit1, Krt8, L3mbtl2, Lama1, Lama5,
Lcmt1, Ldha, Leo1, Lgi4, Lias, Lifr, Lin9, Lmna, Lrp1, Lrp1b, Lss, Lztr1, Bap1, Map2k7, Map3k7, Mat2a, Mau2, Mbd6, Mbtps1, Mcm4, Mcrs1, Mcu, Med11, Med16, Med22,
Med25, Med28, Med30, Memo1, Mepce, Mettl16, Mllt3, Atr, Mocs2, Mogs, Mrm3, Mrps25, Msx1, Mtch2, Mtf1, Mtfmt, Mthfd1, Mybbp1a, Myh9, Myo18a, Myo1h, Nae1, Nampt, Nat10, Ncald,
Ndrg3, Ndufa8, Ndufb8, Ndufs1, Ndufs7, Nek7, Nell1, Nemf, Nfatc3, Ngrn, Nhlrc2, Nhp2, Nme6, Nol8, Notch1, Npat, Nr6a1, Nras, Nrbp1, Nrg1, Nsf, Ntrk1, Nup85, Nutf2, Nxn,
Oas1b, Oca2, Odc1, Ogdh, Olig2, Otub1, Pak2, Palb2, Pam16, Pank2, Pard3, Patz1, Pax4, Pbx3, pc, Pccb, Pcgf1, Pcgf2, Pcsk5, Pdcd2, Pdgfrb, Pdxk, Pex26, Pfn1, Pgap2,
Pigf, Pgs1, Phb1, Phf6, Pibf1, Piezo1, Pigh, Pigl, Pigm, Pigt, Pik3c2a, Pik3cb, Pip5k1c, Pitrm1, Pitx2, Pld1, Plk1, Plk2, Plpp3, Plvap, Pnn, Pola2, Polb, Pold2, Pold3,
Polr2h, Polr3f, Polr3g, Pomgnt1, Pomt1, Pop4, Pparg, Ppm1f, Ppp1cb, Ppp4r2, Ppp6c, Prdm10, Prep, Prpf18, Prpf31, Prps1, Prune1, Psen1, Psenen, Psph, Pth1r, Pthlh, Ptma, Ptpa, Ptpmt1,
Ptpn12, Ptpn23, Lars1, Pwp1, Pyroxd1, Rab11a, Rab23, Rab34, Rab35, Rab5c, Rad1, Rad51c, Raf1, Rala, Ralgapb, Ranbp2, Rapsn, Rasa1, Rbpj, Rbsn, Recql4, Rest, Rexo2, Rfx6, Rgp1,
Ric8a, Rint1, Rmp64, Rnaseh2c, Rnasek, Zfp36, Rnf20, Rnmt, Rpa1, Rpgrip1l, Rpia, Rpl7l1, Rptor, Rrm2, Rsbn1, Rsf1, Rtf1, Rundc1, Rwdd3, Ryr2, SAA3P, Satb1, Scn3a, Scn4a, Scnn1a,
Scnn1b, Scrib, Scx, Sdha, Sdhb, Sdhc, Secisbp2, Sel1l, SERPINA1, Serpinc1, Setd5, Sgpl1, Sh3pxd2a, Shc1, Shh, Ska2, Skic2, Rfc1, Slc25a20, Slc25a3, Slc27a4, Slc2a2, Slc35a1, Slc35b4, Slc39a4,
Slc39a8, Slc40a1, Slc5a7, Slc6a11, Slc6a5, Slc6a9, Slc7a5, Slu7, Smad7, Smarca5, Smdt1, Smo, Snapin, Snrnp200, Snx3, Acat2, Socs1, Sox18, Sox9, Speg, Spi1, Spns1, Spop, Sptssa, Sqle,
Srd5a3, Srp9, Srsf7, Ssbp1, Ssr2, St14, Stat3, Stx18, Stx3, Stx4a, Stxbp2, Sufu, Sugt1, Sumf1, Supt3, Supt4a, Supt5, Suz12, Svep1, Synj1, Synpo2, Szt2, Taf6, Tarbp2, Tardbp,
Tbx4, Tcf7l2, Tead1, Tent5c, Tfeb, Tgfb3, Tgfbr1, Tgfbr2, Tgif2, Thbd, THUMPD3-AS1, Timm22, Timm50, Tmed10, Tmem100, Tmem132a, Tmem63b, Tnni3, Toe1, TP53BP2, Tpr, Traf2, Traf6, Trib1, Trim71,
Trp53, Trpc3, Trub2, Tsc2, Ttbk2, Tulp3, Ube2c, Ube2h, Ubtf, Uchl5, Unc45a, Unc5c, Uqcrb, Uqcrfs1, Uros, Usp10, Usp14, Usp16, Usp22, Usp39, Vcam1, Vcp, Vezt, Vps18, Vps25,
Vps33b, Vps72, Wars1, Wars2, Wasf2, Wdr12, Wdr36, Wee1, Wnt3, Wnt6, Xbp1, Xrcc3, Yap1, Yars1, Yipf5, Yju2, Zbtb24, Zfp148, Zfp207, Zfp536, Zfp609, Zkscan17, Zmiz2, Zwilch
